microRNA set: cell migration involved in vasculogenesis (GO:0035441)
Species: Mus musculus
Database: miEAA, GO Annotations indirect mature

microRNAs (7):
- mmu-miR-29b-1-5p
- mmu-miR-182-3p
- mmu-let-7b-5p
- mmu-miR-181a-5p
- mmu-miR-758-3p
- mmu-miR-29a-3p
- mmu-miR-149-5p
